Organism: Homo sapiens
Source: Gene Ontology annotations
Aspect: molecular function
Evidence codes: IBA biological aspect of ancestor; IDA direct assay; IEA electronic annotation; IMP mutant phenotype; ISS sequence or structural similarity

Genes annotated directly (15):
- ARHGAP5-AS1 (ARHGAP5 antisense RNA 1 (head to head)): enables, IDA (has input TRIM28) PMID:36354136
- BAG5 (BAG cochaperone 5): enables, ISS PMID:15603737
- CD83 (CD83 molecule): enables, IEA
- CDKN2A (cyclin dependent kinase inhibitor 2A): enables, IDA PMID:18560357
- FBXO43 (F-box protein 43): enables, IBA
- FBXO5 (F-box protein 5): enables, IDA (part of negative regulation of mitotic metaphase/anaphase transition) PMID:15148369; IBA
- HTRA2 (HtrA serine peptidase 2): enables, IDA (has input XIAP; part of intrinsic apoptotic signaling pathway in response to DNA damage) PMID:11602612
- LIMK1 (LIM domain kinase 1): enables, IDA (has input PRKN) PMID:17512523
- RPL11 (ribosomal protein L11): enables, IMP PMID:18560357
- RPL23 (ribosomal protein L23): enables, IDA (has input MDM2) PMID:15314173
- RPL37 (ribosomal protein L37): enables, IDA (has input MDM2) PMID:23874713
- RPL5 (ribosomal protein L5): enables, IDA PMID:18560357
- RPS15 (ribosomal protein S15): enables, IDA (has input MDM2) PMID:23874713
- RPS20 (ribosomal protein S20): enables, IDA (has input MDM2) PMID:23874713
- RPS7 (ribosomal protein S7): enables, IDA (has input MDM2) PMID:17310983

GO term: ubiquitin ligase inhibitor activity
Binds to and stops, prevents or reduces the activity of a ubiquitin ligase.
Identifier: GO:1990948
Parent terms: is a ubiquitin-protein transferase inhibitor activity
